BL9456 (CRY2)
Homo sapiens, Harmonizome dataset NURSA Protein Complexes

Set type: protein complex
Association: protein-protein complex associations by identification of protein in complex recovered using IP-MS
Measurement: protein complex by immuno-precipitation followed by mass spectrometry

Genes (152):
ACTB, ACTL6A, AHNAK, ANLN, ANP32B, ANP32CP, AP2A1, AP2B1, API5, ARHGAP33, ARL1, ARMC8, C4A, CCAR2, CCT4, CCT5, CCT8, CDC5L, CGGBP1, CKAP5, CLPP, CLTC, COPZ1, CRY2, CSNK1E,
DCD, DDB1, DDX17, DDX19B, DDX46, DDX5, DDX52, DNM1L, DSG1, DSP, EEF1A1, EEF1G, EIF4A1, EIF4A3, EIF5B, EML3, EPRS1, EXOSC4, FBXL3, FEN1, FHL3, FLG2, FLNA, FUBP1, GATAD2A,
GATAD2B, GCN1, GID8, GTF2I, GTF3C1, H2AZ2, H2BC3, H4C1, HCFC1, HLTF, HNRNPK, HNRNPU, HSP90AA1, HSP90AB1, HSPA1A, HSPA5, HSPA8, HSPB1, HSPD1, IQGAP1, IRAG2, KHSRP, KPNA2, LMNA, LONP1,
LYZ, MAD1L1, MAD2L1, MAGED2, MAP2K2, MATR3, MBP, MSH2, NAALADL1, NDRG1, NFKB2, NPM1, NRBF2, NUCLEOLIN, NUDC, NUMA1, NUP153, PARP1, PCBP1, PCBP2, PER1, PER2, PHGDH, POLDIP3, PTBP1,
PUF60, RAB37, RABEP2, RACGAP1, RAD50, RANBP10, RANBP9, RANGAP1, RELA, RFC4, RFC5, RGPD1, RPA1, RPA2, RPL7, RPLP2, RPS2, RPS4X, RUVBL1, RUVBL2, SAR1A, SARNP, SEPTIN8, SEPTIN9, SFPQ,
SMC1A, SNRPE, TARDBP, TBL1XR1, TCOF1, TOP2A, TOPBP1, TPR, TPX2, TRIM21, TRIM28, TRIP13, TUBA1C, TUBA4A, TUBB, TUBB2B, TUBB3, TUBB4B, U2AF1, UBAP2L, UBQLN1, VIM, WAPL, WDR26, WRNIP1,
YPEL5, YWHAE
